ATF5 (activating transcription factor 5)
Homo sapiens, ChEA3 tissue library, heart

Content: genes co-expressed with the factor in samples of this tissue

Co-expressed genes (300):
RP11-443P15.2 KCNK2 SH2D4A MDGA1 RP11-495P10.9 RP11-255I10.1 SULF1 POSTN SERPINB7 MKX CNOT6LP1 IL26 TIMP2 ITGBL1 AKR1B10 ABHD4 TGFBI RP11-420L9.2 LOX MOCOS SCRG1 LIMA1 XKR3 MFAP5 ALDH1L2
GARS1 RP11-310H4.6 ARHGAP20 CBLN3 IL20RB EN1 ADM2 FOXE1 PTGFR MMP2 SPARC ABI3BP XPOT FSTL1 ZG16B CHRNA1 Z69890.1 FAP MYMK GSDME MMP17 SLC1A5 SERPINE2 SPOCK1 TBC1D2
RP4-800G7.2 NQO1 KCNJ9 SARS1 HOXC5 MARVELD1 PKD2 RUNX1 LAMP1 COL12A1 DUSP14 KCNMA1 DCTD PLEKHG4 NMI LCE3A GPX8 KIRREL3 CREB3L1 PDLIM2 SEC24D HOXC8 SSTR1 DDR2 ULBP1
GLT8D1 CTIF LTBP2 FKBP9 MRC2 THY1 CCDC80 PXDC1 NNMT RP11-438L7.3 CARS1 COL1A2 ASPHD2 ISLR SLC25A43 ACVR1 RP11-48O20.5 KLHDC7B NDST1 FBLL1 TRPA1 TRIB3 SNX25 PHEX MUC1
SSC5D ATP10A FTL KCTD16 CMKLR2 COL1A1 TMEM17 TGM5 HSF2BP AC234582.1 PAPPA2 IDUA RP1-199J3.5 ACAN NAGLU MAN1B1 CERCAM GLB1L DNAI3 HTRA1 TCTN3 MEDAG SEC61A1 COPZ2 ARHGEF34P
UBE2Z SEMA3C RP11-115L11.1 VEGFC BTBD19 NRBF2 DUX4L26 SLC35B3 SLC35C1 EDIL3 PRAF2 TMEM268 GBA1LP HOXC4 SDHDP6 EFEMP2 SLC36A1 CTAGE15 PRSS12 TBC1D2B BCL2L2-PABPN1 BZW1P2 RP11-295K3.1 EMP3 PDIA3
GOLGA5 MMP14 TMSB4XP2 PLAC8L1 EDA2R RPN2 SLC39A6 ARF4 GALNT10 C1orf198 AC138969.4 CALD1 LPAR1 PCK2 EPS8L2 TMEM200A S100A11 PLBD2 SEL1L3 CALU EXT2 SDC1 PPP1R18 TXNRD1 LOXL2
DAP CD44 LACC1 MMP3 PLOD3 EVA1A PODNL1 SERAC1 COL16A1 COL11A1 GBA1 ANXA5 CDC42EP1 STIMATE SNX33 LRP10 MCFD2 CDKN1A SESN2 PIGG B4GALT1 HNRNPA1P59 RPL29P19 CH507-236L23.2 CH507-338C24.2
PABPC1L DDAH1 PARVA ABCC1 OSBPL3 BTD POLH ADAM12 SCN9A CD248 ADAMTS2 DAB2 VASN BGN TBC1D20 SUMF2 PIGV ITGA11 ADAMTSL1 RPL23P2 YARS1 TOR1A CARM1LP UCHL1 SRXN1
CTD-3199J23.6 GTF2H1 C11orf24 SUMF1 TPST1 NPR2 RRBP1 SKAP2 KIF3B CAPN2 KCND2 PPME1 MYDGF ZGLP1 SEPTIN11 GRAMD2B FANK1 SLC12A8 CNTNAP1 CDK15 FKBP10 TREX2 COMP TWF1 FAS
SLC1A4 ADCY7 ELF4 ZFP69B NXPH4 BACE1 THBS2 SFRP4 GJC2 PYCR1 PSAT1 IARS1 RP11-432B6.3 CTSA MYOF RECK GANAB STT3A SCRN1 ITGB1 RAP1GDS1 TSSK6 RUSC2 GLS ZSWIM2
PLK3 SLC9D1 FN1 INHBA CLSTN1 LRRC43 TRAM2 NCSTN P4HB DMGDH NABP1 AZI2 TSHZ3 MYL12B CHRNG CCN2 ISY1-RAB43 THBS1 S100A16 ATL1 VAT1 TPBG PRKCA TTC7A RPLP1P6
